Organism: Canis lupus familiaris
Source: Gene Ontology annotations
Aspect: cellular component
Evidence codes: ISS sequence or structural similarity

Genes annotated directly (1):
- FTL: part of, ISS

GO term: ferritin complex
A protein complex that binds iron and acts as a major iron storage system. There are three major subclasses of ferritins: the classical ferritins (Ftn), the heme-containing bacterioferritins (Bfr) and the DNA-binding proteins from starved cells (Dps). Ftn and Bfr are made of 24 subunits, whereas Dps are smaller with 12 subunits. Ftn is found in most kindoms, while Bfr and Dps are restricted to prokaryotes.
Identifier: GO:0070288
Parent terms: is a protein-containing complex
